microRNA: gga-miR-1588
Species: Gallus gallus
Database: miRDB v6.0
Method: targets predicted by MirTarget, scored from 50 to 100; a score above 80 is most likely real

Predicted targets, score 80 to 90 (21):
- ATL2 (atlastin GTPase 2)
- BICD1 (BICD cargo adaptor 1)
- DIMT1 (DIM1 dimethyladenosine transferase 1 homolog)
- F13B (coagulation factor XIII B chain)
- FILIP1L (filamin A interacting protein 1 like)
- HPS6 (HPS6, biogenesis of lysosomal organelles complex 2 subunit 3)
- ICMT (isoprenylcysteine carboxyl methyltransferase)
- IKZF1 (IKAROS family zinc finger 1)
- KDM6A (lysine demethylase 6A)
- KERA (keratocan)
- MAP3K8 (mitogen-activated protein kinase kinase kinase 8)
- MEGF10 (multiple EGF like domains 10)
- MOSPD2 (motile sperm domain containing 2)
- NOC3L (NOC3 like DNA replication regulator)
- OSBPL9 (oxysterol binding protein like 9)
- SERPINB1 (serpin family B member 1)
- SERTAD2 (SERTA domain containing 2)
- SNX30 (sorting nexin family member 30)
- SRP14 (signal recognition particle 14)
- TCF12 (transcription factor 12)
- TGFBR3 (transforming growth factor beta receptor 3)

Predicted targets, score 90 to 100 (5):
CRMP1, FAN1, HLF, RCN2, SPATA20

Transcript models since retired from RefSeq, score 80 or more (20):
XM_015285605, XM_015282270, XM_015282273, XM_015295973, XM_015276394, XM_004947701, XM_015295976, XM_004938244, XM_015282271, XM_015288859, XM_015282277, XM_015295979, XM_015282275, XM_015282276, XM_015295982, XM_004946457, XM_015296824, XM_004943127, XM_015283699, XM_015282274
